Regulator: mmu-miR-153-3p
Species: Mus musculus
Database: RegNetwork

Targets (661):
1600012H06Rik, 4930519F16Rik, A330008L17Rik, Abhd13, Acap3, Actn4, Acvr2a, Adam10, Adam19, Adam23, Adam9, Adamts8, Add1, Adgra2, Agap2, Ago1, Ahr, Akap6, Akt3, Aldoc, Alg8, Amph, Anapc5, Ank1, Ankra2,
Ankrd40, Ankrd44, Ankrd50, Ap4e1, Apc, Aplp2, App, Appl1, Aqp4, Aqp9, Arf1, Arhgap17, Arhgap21, Arhgap36, Arid1a, Arid4a, Arl3, Arl4a, Armc8, Arnt, Arpp19, Asb7, Aspa, Asph, Asxl1,
Atf2, Atf6, Atg5, Atp11c, Atp13a3, Atp2b4, Atp2c1, Atp8a1, Atrnl1, Atxn1l, Auts2, Azin1, Azin2, Bach2, Bag3, Bag4, Baz2b, BC030336, BC031353, Bcl2, Bmpr2, Bod1l, Bptf, Braf, Bsn,
C130023O10Rik, Cacna1b, Cacna1c, Cacnb4, Cadm2, Cadm3, Camk1d, Camk2g, Canx, Capn12, Carmil1, Cask, Catsperz, Cbfb, Cblif, Cbx5, Ccbe1, Ccdc50, Ccnd2, Ccnl2, Ccser2, Cdk13, Cdk19, Cdo1, Celf2,
Celf6, Cfap206, Chmp4b, Chmp4c, Cited2, Ckap4, Clcn3, Clint1, Cltc, Cnn3, Cnot1, Col4a1, Cox8c, Cpeb2, Creb5, Crem, Crot, Crtc1, Ctdspl2, Cul4b, Cyfip2, D030056L22Rik, Daam1, Dab1, Dab2,
Dab2ip, Dach1, Dagla, Dbc1, Dcp1a, Dcp2, Ddit4, Desi2, Det1, Deup1, Dido1, Dlg2, Dmd, Dmxl2, Dnah9, Dnmt1, Doc2a, Dock11, Dock9, Dot1l, Dpp4, Dpy19l1, Dpysl5, Dusp16, Dusp3,
E2f3, Eda, Eddm3b, Edem1, Eeig1, Efhd2, Efnb2, Elavl2, Elavl4, Ell2, Eloc, Elovl7, Eml6, Epc1, Epha4, Eras, Ero1b, Etl4, Ext1, Fam124b, Fam135a, Fam168a, Fam168b, Fam171a1, Fam184b,
Fam228a, Far1, Fat3, Fbrsl1, Fbxl14, Fbxl3, Fbxo33, Fcrla, Fgf13, Fgfr2, Fgfr3, Fhip1a, Fli1, Flrt2, Fmr1, Foxo1, Foxo3, Frk, Frmd5, Frs2, Fst, Furin, Fyn, Gab1, Galnt3,
Gan, Garem1, Gatad2a, Gatm, Gfpt2, Glcci1, Glce, Gm527, Gmcl1, Gnai3, Gnpda2, Gphn, Gpm6a, Gpr158, Gramd2b, Grb2, Grik2, Grip2, Gxylt2, Hapln1, Has2, Hdlbp, Hebp1, Hecw1, Hecw2,
Hey2, Hlcs, Hmgn2, Hnrnpa1, Hspa4, Htr1f, Htr4, Iars1, Ibtk, Icos, Iffo2, Igbp1, Igf1r, Ikzf1, Il17rd, Ilrun, Ing2, Inhbb, Ino80d, Inpp4b, Iqck, Iqsec1, Irf2, Irx2, Itpr1,
Itsn2, Jade1, Jag1, Jarid2, Kank4, Kansl1, Kansl1l, Kbtbd8, Kcna1, Kcna4, Kcna6, Kcnc3, Kcnip4, Kcnk3, Kcnmb2, Kcnq4, Kctd5, Kctd6, Kctd9, Kdm4a, Kdm6a, Kdm7a, Kdsr, Klf6, Klf9,
Kmt2a, Kmt2b, Kmt5b, Kpna4, Kremen1, Krt12, Lamc1, Lamp1, Laptm4a, Larp1, Lats1, Ldlrad4, Ldoc1, Lhfp, Lhx9, Lnpep, Lnx2, Lrch1, Lrp12, Lrp8, Lrrc57, Lrrk2, Ltbp1, Lypla1, Magi1,
Map1s, Map2k4, Map4k5, Mapk10, Mapk1ip1l, Mapk4, Marf1, Mat2a, Mbtd1, Mcl1, Mdn1, Me1, Med1, Med13, Mef2c, Mfap3l, Mfhas1, Mfsd2a, Mgarp, Mia, Mier3, Mims2, Mknk2, Mkx, Mmp13,
Mmp16, Morc3, Mpped2, Msi2, Mtcp1, Mtdh, Mtf1, Mtf2, Myb, Mycbp, Mycl, Myf6, Naa15, Naa50, Nav1, Nav2, Nbea, Ncoa2, Ndufa1, Nek9, Neurod1, Neurod2, Neurod4, Neurod6, Nf1,
Nfatc2, Nfatc3, Nfe2l2, Nfia, Nfib, Nfic, Nhsl3, Nlrp4b, Nlrp4f, Nol4l, Nos2, Nova1, Nptn, Nrarp, Nrep, Nrgn, Ntrk2, Nudt4, Nufip2, Nup58, Nxnl2, Onecut2, Orc2, Osbpl6, Otud4,
Otud7b, Pakap, Papola, Pcdh8, Pcdha10, Pcdha11, Pcdha12, Pcdha9, Pcdhac1, Pcdhac2, Pcdhga11, Pcdhga12, Pcdhga3, Pcdhga8, Pcdhga9, Pcdhgb6, Pcdhgc3, Pcdhgc4, Pcdhgc5, Pclo, Pcnx1, Pde7a, Pdp1, Peli1, Phax,
Phf13, Phf20, Phf3, Phip, Phospho1, Pias2, Piga, Pigu, Pik3r1, Pip4k2c, Pip4p2, Pip5k1c, Pkig, Pkp4, Plac1, Plagl2, Plb1, Plcb1, Plekha3, Plekhm1, Plppr4, Plxna4, Pou4f1, Ppm1d, Ppp1r17,
Ppp1r21, Ppp2r2b, Prdm16, Prdm2, Prdx3, Prkaa1, Prkab2, Prkar2b, Prr16, Prrc1, Prss35, Ptbp1, Ptch1, Pten, Ptgfrn, Pth2r, Ptpn14, Ptpn3, Ptprd, Ptprj, Pxdn, Pxk, Qki, Rab12, Rad54l2,
Rai14, Rala, Ranbp9, Rap2b, Rasa1, Rassf4, Rbak, Rbbp5, Rbm26, Rcan2, Rcan3, Rchy1, Rev3l, Rgs7bp, Rhou, Rictor, Riok1, Rnf26, Robo2, Rock1, Rock2, Rpl22, Rps6ka5, Rps6kb1, Rsbn1,
Rtn4, Rttn, Runx1t1, Runx2, Rwdd1, Ryr2, Ryr3, Sar1b, Satb1, Scamp5, Scaper, Scml2, Scn1a, Scn3a, Scn8a, Selenof, Sema4f, Sema4g, Senp7, Septin11, Septin8, Sertad2, Setd7, Sf3a3, Sf3b5,
Sfpq, Sgk3, Sh3kbp1, Sigmar1, Sirt1, Sis, Six4, Slain2, Slc10a3, Slc1a2, Slc25a51, Slc30a3, Slc36a2, Slc39a10, Slc4a4, Slc9a6, Slc9a9, Slco5a1, Slpi, Smarcd2, Smpdl3a, Smurf1, Snai1, Snap25, Snca,
Socs1, Socs2, Socs5, Sox11, Sox6, Sp3, Sp4, Sp8, Sphk2, Spmip3, Sptbn1, Sptbn4, Sptssb, Spty2d1, Src, Srp14, Srsf10, Ss18, Ssbp3, Stau2, Stimate, Stk16, Stmn2, Styx, Sun2,
Syn2, Syt1, Syt4, Taf5, Tagln3, Taok1, Tbc1d19, Tbc1d30, Tbpl1, Tbx3, Tcerg1l, Tcf4, Tent4a, Tes, Tesk2, Tet2, Tet3, Tfam, Tgfbr2, Tgm2, Thap2, Tia1, Tiam2, Tigd2, Timm10,
Tlcd4, Tm6sf1, Tmem151b, Tmem168, Tmem45a, Tmem98, Tmsb4x, Tmub2, Tmx1, Tnfrsf4, Tnfsf11, Tnp2, Tnrc6a, Tnrc6b, Tnrc6c, Togaram1, Tpcn1, Traf3, Trak2, Trappc11, Trp53inp1, Trp53inp2, Trps1, Tshz1, Ttn,
Ttyh3, Txlng, Txndc11, Uba2, Ube2g1, Ube2k, Ube2w, Ube3b, Ubfd1, Ubn2, Ubr1, Uhrf2, Uimc1, Unc5a, Unc5c, Unkl, Usf3, Usp28, Utrn, Vamp2, Vash2, Vezf1, Vps37a, Vwa5b2, Wdr26,
Wipf1, Wipf2, Wiz, Wrnip1, Wwp1, Xkr4, Xpr1, Xylt2, Ybx1, Yipf2, Ythdc1, Zbtb10, Zbtb2, Zbtb26, Zbtb34, Zbtb43, Zcchc14, Zcchc2, Zcchc24, Zdhhc1, Zdhhc6, Zeb2, Zfp148, Zfp275, Zfp316,
Zfp462, Zfp518a, Zfp521, Zfp592, Zfp654, Zfp703, Zfp704, Zfpm2, Znfx1, Zscan26, Zzef1
